ALG8-CDG
Homo sapiens, Orphanet rare diseases and associated genes

A rare form of congenital disorders of N-linked glycosylation characterized by gastrointestinal symptoms (diarrhea, vomiting, feeding problems with failure to thrive, protein-losing enteropathy), edema and ascites (including hydrops fetalis), hepatomegaly, renal tubulopathy, coagulation anomalies due to thrombocytopenia, brain involvement (psychomotor delay, seizures, ataxia), facial dysmorphism (low-set ears and retrognathia), pes equinovarus, and muscular hypotonia. Cataracts may also be observed. Prognosis is usually poor. The disease is caused by loss-of-function mutations in the gene ALG8 (11q14.1), resulting in a block in the initial step of protein glycosylation.

Identifier: ORPHA:79325
Parent terms: is a Disorder of protein N-glycosylation; is a Congenital disorder of glycosylation with intestinal involvement; is a Congenital disorder of glycosylation with neurological involvement; is a Rare syndromic intellectual disability without multiple congenital anomalies/dysmorphic syndrome; is a Congenital disorder of glycosylation with nephropathy as a major feature; is a Metabolic disease with cataract; is a Congenital disorder of glycosylation with hepatic involvement

Associated genes (1):
- ALG8 (ALG8 alpha-1,3-glucosyltransferase): disease-causing germline mutation(s) (loss of function), PMID:20301507
